Organism: Mus musculus
Source: miEAA, miRBase Seed family mature

microRNAs (1):
mmu-miR-687

microRNA set: UAUCCUG
